# receptor signaling protein tyrosine kinase activator activity

Organism: Macaca mulatta
Source: Gene Ontology annotations
Aspect: molecular function
Evidence codes: IBA biological aspect of ancestor; IEA electronic annotation

Binds to and increases the activity of a receptor signaling protein tyrosine kinase.

Genes annotated directly (5):
- ALK (ALK receptor tyrosine kinase): enables, IEA
- LTK (leukocyte receptor tyrosine kinase): enables, IEA
- ALKAL2 (ALK and LTK ligand 2): enables, IBA; IEA
- CCL5 (C-C motif chemokine ligand 5): enables, IEA
- ALKAL1 (ALK and LTK ligand 1): enables, IBA; IEA

Identifier: GO:0030298
Synonyms: receptor signalling protein tyrosine kinase activator activity
Parent terms: is a protein tyrosine kinase activator activity
